Gene list: PE(22:5(7Z,10Z,13Z,16Z,19Z)/22:5(4Z,7Z,10Z,13Z,16Z))
Species: Homo sapiens
Database: Harmonizome dataset HMDB Metabolites of Enzymes
Link: http://www.hmdb.ca/metabolites/HMDB09670
Set type: metabolite
Association: protein-metabolite associations by manual literature curation
Measurement: association by literature curation

Genes (42):
ABHD4, ATP9A, PLA2G5, PEBP4, ATP8A2, ATP11A, PLA2G2F, SELENOI, PLA2G3, PISD, PLA2G4A, PLA2G2E, PEMT, CEPT1, PLA2G12B, ATP11B, PLA2G2D, PLTP, ATP10B, PLA2G10, PLA2G6, PLD2, ATP8B1, NAPEPLD, PLSCR3,
ATP8B4, PEBP1, ATP10D, PLSCR5, PLD1, ATP8A1, ATP11C, PLD3, PLSCR2, PLSCR4, ATP10A, PLA2G1B, PLA2G4B, ATP8B2, PLD4, PLSCR1, ATP8B3
